microRNA set: mir-216
Species: Gallus gallus
Database: miEAA, miRBase Family precursor

microRNAs (3):
gga-mir-216a, gga-mir-216b, gga-mir-216c
